Compound: PD132998
Species: Homo sapiens
Database: Probes & Drugs

Targets (6):
- ADRA1A (adrenoceptor alpha 1A): biochemical pActivity 8.25
- ADRA1B (adrenoceptor alpha 1B): biochemical pActivity 6.14
- ADRA1D (adrenoceptor alpha 1D): biochemical pActivity 5.99
- ALOX15 (arachidonate 15-lipoxygenase): biochemical pActivity 4.8
- KMT2A (lysine methyltransferase 2A): biochemical pActivity 4.4
- MEN1 (menin 1): biochemical pActivity 4.4
